Organism: Xenopus laevis
Source: Alliance of Genome Resources disease annotations
Evidence codes: IEA electronic annotation

Associated genes (4):
- hprt1.L (hypoxanthine phosphoribosyltransferase 1 L homeolog): implicated via orthology, IEA based on HPRT1 (Hsa)
- hprt1.S (hypoxanthine phosphoribosyltransferase 1 S homeolog): implicated via orthology, IEA based on HPRT1 (Hsa)
- xdh.S (xanthine dehydrogenase S homeolog): implicated via orthology, IEA based on XDH (Hsa)
- xdh.L (xanthine dehydrogenase L homeolog): implicated via orthology, IEA based on XDH (Hsa)

Disease: Lesch-Nyhan syndrome
A purine-pyrimidine metabolic disorder characterized by mental retardation, spastic cerebral palsy, choreoathetosis, uric acid urinary stones, and self-destructive biting of fingers and lips that has material basis in mutation in the HPRT1 gene on chromosome Xq26.
Identifier: DOID:1919
Synonyms: choreoathetosis self mutilation hyperuricemia syndrome; choreoathetosis self mutilation syndrome; choreoathetosis self-mutilation syndromes; complete HGPRT deficiency disease; complete HPRT deficiencies; complete HPRT deficiency
Parent terms: is a X-linked recessive disease; is a syndrome; is a purine-pyrimidine metabolic disorder; is a Metabolic Brain Diseases, Inborn; is a X-Linked Intellectual Developmental Disorders
